Organism: Mus musculus (genes given as human orthologs)
Source: Harmonizome dataset MPO Gene-Phenotype Associations
Set type: phenotype
Association: gene-phenotype associations from phenotyping studies of knockout mice
Measurement: association by various assays depending on phenotype

Genes (20):
AKR1B1 CAV1 CLCN5 CLDN16 CLDN2 CLDN4 CRH CYP24A1 GCM2 GPRC6A SLC12A1 SLC26A1 SLC34A1 SLC34A2 SLC34A3 SLC4A1 SLC4A4 TRPV5 UMOD VDR

Gene set: increased urine calcium level
Link: http://www.informatics.jax.org/searches/Phat.cgi?id=MP:0005441
